# golgi cisterna membrane

Organism: Homo sapiens
Source: Harmonizome dataset COMPARTMENTS Curated Protein Localization Evidence Scores
Set type: cellular component
Association: protein-cellular component associations by integrating evidence from manual literature curation
Measurement: association by literature curation

The lipid bilayer surrounding any of the thin, flattened compartments that form the central portion of the Golgi complex. (Gene Ontology, GO_0032580)

Genes (43):
- APH1A (aph-1A gamma-secretase subunit)
- FUT4 (fucosyltransferase 4)
- FUT3 (fucosyltransferase 3 (Lewis blood group))
- FUT1 (fucosyltransferase 1 (H blood group))
- GALNT1 (polypeptide N-acetylgalactosaminyltransferase 1)
- NCS1 (neuronal calcium sensor 1)
- GOLIM4 (golgi integral membrane protein 4)
- PSENEN (presenilin enhancer, gamma-secretase subunit)
- GOLGA2 (golgin A2)
- GOLGA3 (golgin A3)
- PITPNM1 (phosphatidylinositol transfer protein membrane associated 1)
- ARAP1 (ArfGAP with RhoGAP domain, ankyrin repeat and PH domain 1)
- B4GALT6 (beta-1,4-galactosyltransferase 6)
- ST3GAL3 (ST3 beta-galactoside alpha-2,3-sialyltransferase 3)
- ST3GAL1 (ST3 beta-galactoside alpha-2,3-sialyltransferase 1)
- ST3GAL4 (ST3 beta-galactoside alpha-2,3-sialyltransferase 4)
- ABO (ABO, alpha 1-3-N-acetylgalactosaminyltransferase and alpha 1-3-galactosyltransferase)
- YIPF5 (Yip1 domain family member 5)
- FUT5 (fucosyltransferase 5)
- FUT6 (fucosyltransferase 6)
- FUT7 (fucosyltransferase 7)
- GPHRA (golgi pH regulator A)
- FUT2 (fucosyltransferase 2 (H blood group))
- ST6GAL1 (ST6 beta-galactoside alpha-2,6-sialyltransferase 1)
- HACE1 (HECT domain and ankyrin repeat containing E3 ubiquitin protein ligase 1)
- GPHRB (golgi pH regulator B)
- TMED2 (transmembrane p24 trafficking protein 2)
- ASAP2 (ArfGAP with SH3 domain, ankyrin repeat and PH domain 2)
- B4GALT1 (beta-1,4-galactosyltransferase 1)
- B4GALT7 (beta-1,4-galactosyltransferase 7)
- B4GALT4 (beta-1,4-galactosyltransferase 4)
- B4GALT5 (beta-1,4-galactosyltransferase 5)
- B4GALT3 (beta-1,4-galactosyltransferase 3)
- B4GALT2 (beta-1,4-galactosyltransferase 2)
- B4GALNT3 (beta-1,4-N-acetyl-galactosaminyltransferase 3)
- CSGALNACT1 (chondroitin sulfate N-acetylgalactosaminyltransferase 1)
- CSGALNACT2 (chondroitin sulfate N-acetylgalactosaminyltransferase 2)
- CHPF (chondroitin polymerizing factor)
- CHSY3 (chondroitin sulfate synthase 3)
- B4GALNT4 (beta-1,4-N-acetyl-galactosaminyltransferase 4)
- FUT8 (fucosyltransferase 8)
- CHPF2 (chondroitin polymerizing factor 2)
- CHSY1 (chondroitin sulfate synthase 1)
